# nuclear membrane

Organism: Homo sapiens
Source: Harmonizome dataset COMPARTMENTS Experimental Protein Localization Evidence Scores
Set type: cellular component
Association: protein-cellular component associations by integrating evidence from experimental studies
Measurement: association by data aggregation

Either of the lipid bilayers that surround the nucleus and form the nuclear envelope; excludes the intermembrane space. (Gene Ontology, GO_0031965)

Genes (190):
TMPO, TPR, LMNB1, EMD, PCM1, RNF6, NUP153, PALB2, RAB29, SUN2, BKGD, TOR1AIP1, PCSK7, SYNE2, NUP35, SENP1, NLRP10, DHRS4, SLC2A13, TOR1A, KIAA0930, RPS6KA2, ZNF487, ZNF484, SDCBP,
ZBTB41, SLC16A3, LCORL, PROCA1, RNF5, TCHHL1, LBR, CORO1C, GPR183, GTPBP4, SLC39A10, RETREG3, FAM169A, NOPCHAP1, TRIB3, POFUT4, ANKRD45, DHX37, CAPG, ERC1, CCDC34, TBC1D22B, COPZ1, LEMD2, CMSS1,
DGKH, CSKMT, CENPT, NDUFB4, TNKS, FZR1, SAMD15, PGRMC2, STPG1, EOGT, RECQL5, CDS1, CCDC125, CREB3L4, TSPO, ARHGAP10, ZNF124, BMPR1B, ZNF521, CADM4, ZMYM2, BCO2, CYB5D2, PRPF38A, SNUPN,
INTS14, RB1CC1, MIB1, EIF2B4, ZNF749, ZBTB4, NEK1, POM121C, NUP50, TXNDC9, THAP7, ATE1, ZNF329, DNAJC2, SUMO1, RBMX2, ULBP3, DAO, CRAT, TMEM97, TENT4A, ARFGAP1, RNF157, KPNB1, TET1,
RFX7, UGT8, TMEM205, AHCTF1, MRPS14, MRPS15, HSD17B1, WDR3, KIF3C, RABAC1, C5orf22, MKRN1, CUEDC2, CERS2, TRAPPC11, AAAS, SYNE1, TBC1D19, CNKSR3, GCH1, METRN, ZC3HC1, NUP155, CCDC77, NSD2,
APEH, MARK3, ZNF213, HFE, FAM76B, DKK1, CCDC71, BRIP1, NHSL3, NUP62, GPN3, EPCAM, EPGN, SLC75A1, C2orf42, PROS1, PHF20, YBX1, AEN, EVI2B, AMPD3, ANXA5, ANXA1, DNAJB9, DNAJB2,
RCC1, ARL6IP6, CEP170, PUM2, TMX4, IL33, HSD17B10, XPO1, BRAP, PSAT1, ABHD18, C2CD2L, ZNF407, CDC14B, IL18BP, CKAP2L, CASC3, ZBTB1, MSTO1, NAV3, KRTAP25-1, SIPA1L3, MRPS23, TMEM109, NANP,
PALM3, KIAA1549, AKIRIN1, ARFGEF2, RAP1GAP2, TNRC18, BLTP3A, STARD13, ARMCX6, CEP70, IPO5, AK9, ANKRD37, MRTO4, BRDT
